Landau-Kleffner syndrome
Homo sapiens, GenCC gene-disease validity submissions

Identifier: MONDO:0009509

Genes (1):
- GRIN2A (glutamate ionotropic receptor NMDA type subunit 2A): strong (autosomal dominant, Ambry Genetics); strong (autosomal dominant, Labcorp Genetics (formerly Invitae)) PMID:23933819 PMID:23933820; supportive (autosomal dominant, Orphanet) PMID:23933818 PMID:23933819; definitive (autosomal dominant, G2P) PMID:20890276 PMID:23033978
